# negative regulation of membrane repolarization during ventricular cardiac muscle cell action potential

Organism: Canis lupus familiaris
Source: Gene Ontology annotations
Aspect: biological process
Evidence codes: IEA electronic annotation

Any process that stops, prevents or reduces the frequency, rate or extent of membrane repolarization during ventricular cardiac muscle cell action potential.

Genes annotated directly (1):
- KCNE3 (potassium voltage-gated channel subfamily E regulatory subunit 3): involved in, IEA

Identifier: GO:1905025
Synonyms: down regulation of membrane repolarization during ventricular cardiac muscle cell action potential; down-regulation of membrane repolarization during ventricular cardiac muscle cell action potential; downregulation of membrane repolarization during ventricular cardiac muscle cell action potential
Parent terms: is a regulation of membrane repolarization during ventricular cardiac muscle cell action potential; is a negative regulation of membrane repolarization during cardiac muscle cell action potential
Regulates: negatively regulates membrane repolarization during ventricular cardiac muscle cell action potential
